Organism: Mus musculus
Source: miEAA, miRTarBase mature

microRNAs (2):
- mmu-let-7b-5p
- mmu-miR-15a-5p

microRNA set: Wdtc1
